Organism: Homo sapiens
Source: Comparative Toxicogenomics Database

Marker or mechanism genes (5):
- NOS2 (nitric oxide synthase 2): PMID 23694759
- IRAK4 (interleukin 1 receptor associated kinase 4): PMID 21925238
- IRAK1 (interleukin 1 receptor associated kinase 1): PMID 21925238
- VEGFA (vascular endothelial growth factor A): PMID 23694759
- HIF1A (hypoxia inducible factor 1 subunit alpha): PMID 23694759

Disease: Hypoxia-Ischemia, Brain
Identifier: MESH:D020925
